Disease: Transient Insomnia
Species: Homo sapiens
Database: DisGeNET, curated associations
UMLS: C0393759
Class: Sign or Symptom

Associated genes (4):
- ADORA2A (adenosine A2a receptor): score 0.30; CTD; 1 papers
- GABRB3 (gamma-aminobutyric acid type A receptor subunit beta3): score 0.30; CTD; 1 papers
- LMX1B (LIM homeobox transcription factor 1 beta): score 0.30; CTD; 1 papers
- MEIS1 (Meis homeobox 1): score 0.30; CTD; 1 papers
